Organism: Mus musculus
Source: RegNetwork

Targets (32):
Cyp3a11 Cyp7a1 Esr2 Esrrb Esrrg Hnf4a Med1 Ncoa3 Nr0b1 Nr0b2 Nr1d1 Nr1d2 Nr1h3 Nr1h4 Nr1i3 Nr2c2ap Nr2e1 Nr2f6 Nr4a1 Nr4a2 Nr5a1 Nr5a2 Nrbf2 Ppard Pparg
Rarg Rorc Rxra Rxrb Rxrg Thrb Vdr

Regulator: Nr1i2 (nuclear receptor subfamily 1, group I, member 2)
